Organism: Mus musculus
Source: Alliance of Genome Resources curated wild-type expression
Aspect: anatomical structure

Genes expressed here (2):
- B3galt2 (UDP-Gal:betaGlcNAc beta 1,3-galactosyltransferase, polypeptide 2): (TS28, knock-in reporter)
- Grm7 (glutamate receptor, metabotropic 7): (TS28, knock-in reporter)

Further genes annotated to more specific terms (215):
2900026A02Rik, Abcc6, Acvr1, Acvr2b, Adamtsl5, Adh7, Adm, Aimp1, Aldh1a1, Amd1, Amd2, Amer1, Ano6, Ano9, Anxa8, Aoc3, Arg1, Art1, Atoh8, Axl, B4galt5, Barx2, Bcl11b, Bcl6, Bmp7,
Braf, Cacng4, Cadm1, Cbr2, Ccn2, Cd2ap, Cdc42, Cdh1, Ceacam1, Chst3, Cldn10, Cldn11, Cotl1, Crebbp, Crnn, Ctnna1, Ctnnb1, Ctsc, Cxadr, Cxcl2, Cxcr2, Dnajc6, Dsg2, Dtna, Efnb1,
Efnb2, Efnb3, Eln, Emp2, Ep300, Epcam, Erbb2, Esrp2, Esrra, Exo1, F11r, F3, Fat2, Fdft1, Fermt1, Fgfr2, Firre, Fosl2, Foxa2, Foxe1, Foxn4, Fzd2, Gata6, Gba1, Gjb2,
Grb7, Gsdma, Gsdma2, Gsdma3, Gtf2ird1, Hdac8, Hopx, Hoxc5, Hs6st1, Hs6st2, Hsp90aa1, Htr5a, Htra1, Igsf8, Igsf9, Ikzf2, Inava, Inhbb, Itga3, Itga6, Itln1, Jag2, Jup, Kctd1, Kdf1,
Kif3b, Klk8, Kras, Krit1, Krt19, Krt5, Krt6a, Kyat1, Lama3, Lgals7, Limk2, Loricrin, Ltf, Lypd3, M6pr, Maml1, Mapk13, Matn4, Mc1r, Mdk, Megf9, Mir205, Mki67, Mks1, Mmp17,
Mpzl2, Mst1, Mycl, Ndrg2, Ndufaf4, Neat1, Nfe2l2, Notch1, Notum, Nt5c3, Ntf3, Nusap1, Osr1, Pcdh1, Pdcd4, Pde11a, Pdgfa, Pglyrp3, Pitx1, Pof1b, Popdc1, Ppard, Ppp1ca, Ppp1r14a, Prdm1,
Prom2, Psap, Psca, Pten, Ptn, Ptpn13, Ptpn3, Qsox1, Rab25, Rab38, Rarb, Rian, Rnaseh2a, Rnaseh2b, Rnaseh2c, Scpep1, Sdc1, Selenbp1, Selenbp2, Serpina5, Serpinb5, Serpinb6c, Sfpq, Shh, Smad1,
Smad2, Snrk, Sorl1, Sox11, Sox9, Spint2, Spp1, Sprr1a, Ssh3, Stc1, Stk11, Sulf1, Sulf2, Tacc1, Tagln2, Tango2, Tcf7l1, Tead3, Tgfb1, Thbd, Tjp1, Tmbim1, Tmprss11d, Tnc, Tpd52,
Trim2, Trim29, Trim37, Uqcrh, Vangl2, Vill, Vsnl1, Wls, Wnt11, Wnt4, Wnt5b, Wnt6, Zdhhc13, Zeb1, Zfp219

Structure: esophagus mucosa
Identifier: EMAPA:26981
Parent terms: is a alimentary system mucosa; part of esophagus
Child terms with annotated genes: esophagus epithelium (212); esophagus lamina propria (4); esophagus muscularis mucosa (2)
